# regulation of proteinase activated receptor activity (GO:1900276)

Organism: Homo sapiens
Source: miEAA, GO Annotations indirect mature

microRNAs (2):
- hsa-miR-186-5p
- hsa-miR-192-5p
